Phenotype: molt variant
Species: Caenorhabditis elegans
Database: WormBase phenotype annotations
Description: Animals exhibit variation in timing or ability to molt.
Identifier: WBPhenotype:0002041
Parent terms: is a larval development variant
Child terms with annotated genes: supernumerary molt (4); molt defect (281)

Genes whose perturbation gives this phenotype (4):
- dpy-5 (Cuticle collagen dpy-5): (allele) WBPaper00064692
- pst-1 (Adenosine 3'-phospho 5'-phosphosulfate transporter 1): (allele) WB:WBVar00242077
- dpy-1 (VWFA domain-containing protein): (allele) WBPaper00064692
- nhr-25 (Nuclear hormone receptor family member nhr-25): (RNAi) WBPaper00004124

Further genes annotated to more specific terms (283):
hog-1, uaf-2, cpz-1, xrn-2, vha-9, F28D1.13, T01C3.11, R06A10.5, lev-11, ptr-5, sec-23, pat-12, snr-5, lrp-1, sca-1, F46H5.11, egal-1, sluh-7, rnh-1.0, ran-4, dab-1, sar-1, srxa-1, prp-9, lag-1,
vha-15, rps-3, E02D9.1, let-7, mab-10, pfs-2, smn-1, ptr-21, fln-2, grd-7, K11H12.13, rps-28, let-711, K06A4.6, vha-5, F32D8.13, unc-52, H06I04.8, C37C3.2, lin-29, daf-9, ins-17, smg-6, mab-9, rbd-1,
dmd-5, rps-6, F32B5.9, rpl-32, cbp-1, gsp-2, cki-1, prp-8, tax-4, cdt-2, F13E6.2, lin-14, wrt-5, snr-6, let-805, grd-1, bed-3, let-473, lron-9, inpp-1, plrg-1, T25B9.9, H06I04.9, wrt-6, eif-4A3,
R06A10.1, isy-1, rpl-18, rbm-22, kin-2, spcs-3, rme-8, tpst-1, tfg-1, cuti-1, rpl-14, prp-31, ptc-1, ptr-23, srd-16, bus-8B, vps-4, vha-11, spt-16, Y116A8C.50, F53G12.4, ptr-20, rps-3A, skp-1, rps-11,
bli-4, alg-1, mup-4, copd-1, sru-12, snu-66, sec-20, nbs-1, cacn-1, wrt-1, adr-1, rab-1, vps-32.1, let-858, F49C12.12, rpsa-1, let-454, dpy-22, grd-3, rps-23, icd-2, mua-6, mog-4, rps-21, mfap-1,
B0348.1, sftb-2, lir-1, let-92, vha-3, bli-3, C42D8.13, wrt-2, ptr-4, mdt-28, rps-10, pas-1, myrf-1, let-54, ptr-18, ptr-10, vps-45, slc-9B.1, rps-27A, sec-11, top-1, mlt-7, rpl-23, mage-1, eas-1,
vha-12, mir-5552, hsd-2, eftu-2, pas-6, vab-19, ptr-2, grd-9, K12H4.t1, bli-5, syf-3, ndub-8, crim-1, F38A1.8, hmgs-1, ptr-8, sec-61.G, grd-4, pas-7, vha-4, mlt-9, acn-1, snap-1, wrt-4, smgl-1,
ZK686.3, lin-41, 21ur-15445, dre-1, bli-1, sor-1, mlt-11, pod-2, let-19, ifc-2, mam-1, K11D9.5, E03H4.8, ptr-16, elo-5, mgrn-1, apl-1, anc-1, paxt-1, calu-1, ptr-13, egl-18, grd-2, T25C12.12, grd-5,
vha-19, pbs-5, pros-1, ceh-6, T25C12.11, rab-7, rps-16, adt-2, cars-1, mog-7, T07D10.1, rab-5, qua-1, rps-14, ptr-6, rpl-31, imp-2, vps-24, ptr-12, pan-1, mlt-10, dyn-1, hgrs-1, F10C1.t2, dpy-23,
nas-37, fbn-1, noah-1, grd-8, vha-8, ptc-3, pyr-1, imb-3, csnk-1, K09E4.1, F33D11.10, sly-1, spcs-2, F56C9.12, mlt-8, T19B10.2, glp-4, cchl-1, nas-36, F42A8.1, cel-1, vps-37, rpl-15, copz-1, rpl-36A,
ptr-22, vps-11, rps-15A, lin-12, nhr-23, dnj-25, cdc-5L, ptr-14, tag-297, duox-2, srxa-6, rps-19, arf-5, clc-1, prp-6, ifb-1, C23G10.10, glf-1, atad-3, T19A5.3, cdk-2, sand-1, rpn-7, ptr-1, noah-2,
subs-4, rpl-27, pdi-6, mog-5, stc-1, K11H12.12, ptr-3, grd-10
